Organism: Homo sapiens
Source: Probes & Drugs

Targets (5):
- ALDH1A1 (aldehyde dehydrogenase 1 family member A1): biochemical pActivity 4.62
- CNR1 (cannabinoid receptor 1): biochemical pActivity 7.68; cellular pActivity 7.65
- CNR2 (cannabinoid receptor 2): biochemical pActivity 5.52
- FTL (ferritin light chain): biochemical pActivity 4.5
- GPR55 (G protein-coupled receptor 55): agonist; biochemical pActivity 8.0

Compound: PD020897
